myelination (GO:0042552)
Homo sapiens, miEAA, GO Annotations indirect mature

microRNAs (476):
hsa-miR-5698, hsa-miR-3689b-3p, hsa-miR-150-5p, hsa-miR-4768-3p, hsa-miR-371b-5p, hsa-miR-1912-3p, hsa-miR-99a-5p, hsa-miR-494-3p, hsa-let-7b-5p, hsa-miR-8082, hsa-miR-6890-5p, hsa-miR-215-5p, hsa-miR-558, hsa-miR-6790-3p, hsa-miR-4531, hsa-miR-301b-3p, hsa-miR-329-3p, hsa-miR-320c, hsa-miR-193b-5p, hsa-miR-8485, hsa-miR-15b-5p, hsa-miR-3910, hsa-miR-6731-5p, hsa-miR-6787-5p, hsa-miR-1304-3p,
hsa-miR-7111-5p, hsa-miR-2467-3p, hsa-miR-6795-3p, hsa-miR-93-5p, hsa-miR-4726-3p, hsa-miR-3196, hsa-miR-203a-3p, hsa-miR-345-5p, hsa-miR-3133, hsa-miR-4292, hsa-miR-939-5p, hsa-miR-340-5p, hsa-miR-142-5p, hsa-miR-4446-3p, hsa-miR-6821-3p, hsa-miR-519b-3p, hsa-miR-30b-5p, hsa-miR-193b-3p, hsa-miR-6836-5p, hsa-miR-4257, hsa-miR-4723-3p, hsa-miR-3609, hsa-miR-130b-5p, hsa-miR-513b-5p, hsa-miR-4485-5p,
hsa-miR-7152-5p, hsa-miR-1203, hsa-miR-1273h-5p, hsa-miR-6127, hsa-miR-5787, hsa-miR-140-3p, hsa-miR-454-3p, hsa-miR-6129, hsa-miR-3184-3p, hsa-miR-554, hsa-miR-5695, hsa-miR-6722-3p, hsa-miR-4703-5p, hsa-miR-6507-5p, hsa-miR-24-3p, hsa-miR-4450, hsa-miR-6807-3p, hsa-miR-548z, hsa-miR-6834-3p, hsa-miR-4698, hsa-miR-5011-5p, hsa-miR-513a-3p, hsa-miR-6842-3p, hsa-miR-7111-3p, hsa-miR-195-5p,
hsa-miR-520g-3p, hsa-miR-506-3p, hsa-miR-4786-3p, hsa-miR-4469, hsa-miR-6870-5p, hsa-miR-6788-5p, hsa-miR-4649-3p, hsa-miR-676-3p, hsa-miR-519c-3p, hsa-miR-181d-5p, hsa-miR-760, hsa-miR-196a-5p, hsa-miR-4264, hsa-miR-6499-5p, hsa-miR-374a-5p, hsa-miR-145-3p, hsa-miR-557, hsa-miR-877-5p, hsa-miR-125b-2-3p, hsa-miR-3064-5p, hsa-miR-106a-5p, hsa-miR-4796-3p, hsa-miR-3184-5p, hsa-miR-874-5p, hsa-miR-377-5p,
hsa-miR-4487, hsa-miR-619-5p, hsa-miR-6890-3p, hsa-miR-5700, hsa-miR-3937, hsa-miR-6739-3p, hsa-miR-2909, hsa-miR-6754-3p, hsa-miR-4725-3p, hsa-miR-8079, hsa-miR-1827, hsa-miR-616-3p, hsa-miR-4635, hsa-miR-650, hsa-miR-6760-3p, hsa-miR-1913, hsa-miR-5699-5p, hsa-miR-4695-5p, hsa-miR-576-3p, hsa-miR-4457, hsa-miR-17-3p, hsa-miR-620, hsa-miR-5089-5p, hsa-miR-1301-3p, hsa-miR-4505,
hsa-miR-6504-5p, hsa-miR-8064, hsa-miR-4667-3p, hsa-miR-383-3p, hsa-miR-520b-3p, hsa-miR-30a-5p, hsa-miR-3908, hsa-miR-4671-3p, hsa-miR-1292-5p, hsa-miR-920, hsa-miR-6769b-3p, hsa-miR-3612, hsa-miR-6881-3p, hsa-miR-6847-5p, hsa-miR-302e, hsa-miR-548h-3p, hsa-miR-7515, hsa-miR-6715a-3p, hsa-miR-17-5p, hsa-miR-4446-5p, hsa-miR-190a-3p, hsa-miR-6780a-5p, hsa-miR-2276-5p, hsa-miR-154-5p, hsa-miR-373-3p,
hsa-miR-361-3p, hsa-miR-3156-5p, hsa-miR-6873-5p, hsa-miR-3666, hsa-miR-6837-3p, hsa-let-7f-5p, hsa-miR-6893-5p, hsa-miR-25-5p, hsa-miR-6832-3p, hsa-miR-6883-5p, hsa-miR-32-5p, hsa-miR-378a-5p, hsa-miR-6785-5p, hsa-miR-548t-3p, hsa-miR-6733-3p, hsa-miR-6816-5p, hsa-miR-3178, hsa-miR-4295, hsa-miR-372-3p, hsa-miR-4280, hsa-miR-4686, hsa-miR-155-5p, hsa-miR-1468-3p, hsa-miR-181a-5p, hsa-miR-6838-5p,
hsa-miR-7977, hsa-miR-1281, hsa-miR-6826-3p, hsa-miR-4510, hsa-miR-1910-3p, hsa-miR-218-5p, hsa-miR-4766-3p, hsa-miR-450a-1-3p, hsa-miR-19a-3p, hsa-miR-6862-3p, hsa-miR-4656, hsa-miR-4660, hsa-miR-335-5p, hsa-miR-181b-3p, hsa-miR-4768-5p, hsa-miR-596, hsa-miR-3122, hsa-miR-1343-5p, hsa-miR-6740-3p, hsa-miR-5047, hsa-miR-3180-3p, hsa-miR-4747-5p, hsa-miR-1245a, hsa-miR-5088-5p, hsa-miR-7156-3p,
hsa-miR-519a-3p, hsa-miR-1277-5p, hsa-miR-6513-5p, hsa-miR-3919, hsa-miR-513c-3p, hsa-miR-5699-3p, hsa-miR-6871-5p, hsa-miR-130b-3p, hsa-miR-7106-5p, hsa-miR-362-3p, hsa-miR-4758-5p, hsa-miR-98-5p, hsa-miR-548c-3p, hsa-miR-520a-3p, hsa-miR-6073, hsa-miR-574-5p, hsa-miR-4262, hsa-miR-20a-5p, hsa-miR-6798-5p, hsa-miR-181c-5p, hsa-miR-4471, hsa-miR-124-3p, hsa-miR-933, hsa-miR-4327, hsa-miR-219b-3p,
hsa-miR-183-5p, hsa-miR-584-5p, hsa-miR-2681-5p, hsa-miR-92a-3p, hsa-miR-8085, hsa-miR-3191-5p, hsa-miR-30b-3p, hsa-miR-4284, hsa-miR-6856-5p, hsa-miR-1245b-3p, hsa-miR-6782-3p, hsa-miR-520c-3p, hsa-miR-6130, hsa-miR-186-5p, hsa-miR-6811-5p, hsa-miR-519d-3p, hsa-miR-153-5p, hsa-miR-142-3p, hsa-miR-4496, hsa-miR-3686, hsa-miR-6855-5p, hsa-miR-4279, hsa-miR-4271, hsa-miR-373-5p, hsa-miR-8059,
hsa-miR-4433a-5p, hsa-miR-6086, hsa-miR-5590-3p, hsa-miR-6791-5p, hsa-miR-4302, hsa-miR-302f, hsa-miR-6132, hsa-miR-5000-5p, hsa-miR-4755-5p, hsa-miR-3689a-3p, hsa-miR-512-3p, hsa-miR-6079, hsa-miR-6511a-5p, hsa-miR-744-5p, hsa-miR-6780a-3p, hsa-miR-5008-5p, hsa-miR-1305, hsa-miR-877-3p, hsa-miR-548d-3p, hsa-miR-6499-3p, hsa-miR-6838-3p, hsa-miR-6749-3p, hsa-miR-3174, hsa-miR-367-3p, hsa-miR-4729,
hsa-miR-4481, hsa-miR-663a, hsa-miR-423-5p, hsa-miR-6515-3p, hsa-miR-410-3p, hsa-miR-26b-5p, hsa-miR-3170, hsa-miR-5589-5p, hsa-miR-221-5p, hsa-miR-3606-3p, hsa-miR-3115, hsa-miR-4666b, hsa-miR-1250-3p, hsa-miR-497-3p, hsa-miR-4722-5p, hsa-miR-6133, hsa-miR-6726-5p, hsa-miR-20a-3p, hsa-miR-3667-3p, hsa-miR-6808-5p, hsa-miR-6780b-5p, hsa-miR-548q, hsa-miR-34a-5p, hsa-miR-320a-3p, hsa-miR-6825-5p,
hsa-miR-3202, hsa-miR-217-5p, hsa-miR-342-3p, hsa-miR-130a-3p, hsa-miR-4326, hsa-miR-92b-3p, hsa-miR-887-5p, hsa-miR-5703, hsa-miR-3163, hsa-miR-665, hsa-miR-526b-3p, hsa-miR-490-3p, hsa-miR-7851-3p, hsa-miR-625-5p, hsa-miR-6758-5p, hsa-miR-4723-5p, hsa-miR-4290, hsa-miR-320b, hsa-miR-16-5p, hsa-miR-301a-3p, hsa-miR-3160-3p, hsa-miR-424-5p, hsa-miR-507, hsa-miR-302c-3p, hsa-miR-412-3p,
hsa-miR-3529-3p, hsa-miR-6799-5p, hsa-miR-371a-5p, hsa-miR-1909-3p, hsa-miR-204-3p, hsa-miR-526b-5p, hsa-miR-302a-3p, hsa-miR-616-5p, hsa-miR-3942-5p, hsa-miR-4640-3p, hsa-miR-1295b-5p, hsa-miR-186-3p, hsa-miR-6840-3p, hsa-miR-19b-3p, hsa-miR-671-5p, hsa-miR-4728-5p, hsa-miR-370-3p, hsa-miR-4756-3p, hsa-miR-1238-5p, hsa-miR-6506-5p, hsa-miR-1270, hsa-miR-4429, hsa-miR-759, hsa-miR-335-3p, hsa-miR-5583-3p,
hsa-miR-377-3p, hsa-miR-497-5p, hsa-miR-605-3p, hsa-miR-3180, hsa-miR-4421, hsa-miR-3714, hsa-miR-5006-3p, hsa-miR-30c-1-3p, hsa-miR-149-3p, hsa-miR-5196-5p, hsa-miR-6823-5p, hsa-miR-6784-3p, hsa-miR-4750-5p, hsa-miR-4650-5p, hsa-miR-1247-5p, hsa-miR-192-5p, hsa-miR-940, hsa-miR-3652, hsa-miR-4724-3p, hsa-miR-520h, hsa-miR-4797-3p, hsa-miR-3960, hsa-miR-6795-5p, hsa-miR-5579-5p, hsa-miR-324-3p,
hsa-miR-4710, hsa-miR-1251-3p, hsa-miR-6893-3p, hsa-miR-8076, hsa-miR-5193, hsa-miR-6511b-5p, hsa-miR-1908-5p, hsa-miR-372-5p, hsa-miR-5696, hsa-miR-4745-5p, hsa-miR-144-5p, hsa-miR-4731-5p, hsa-miR-4467, hsa-miR-4300, hsa-miR-4683, hsa-miR-548ah-5p, hsa-miR-3065-5p, hsa-miR-5591-5p, hsa-miR-4646-5p, hsa-miR-1290, hsa-miR-4719, hsa-miR-3913-5p, hsa-miR-3123, hsa-miR-642a-5p, hsa-miR-520d-3p,
hsa-miR-181b-5p, hsa-miR-3183, hsa-miR-20b-5p, hsa-miR-1298-5p, hsa-miR-7855-5p, hsa-miR-6516-5p, hsa-miR-15a-5p, hsa-miR-137-3p, hsa-miR-450b-5p, hsa-miR-6887-5p, hsa-miR-6779-5p, hsa-miR-8072, hsa-miR-892b, hsa-miR-4742-3p, hsa-miR-4430, hsa-miR-6867-3p, hsa-miR-4694-3p, hsa-miR-6887-3p, hsa-miR-6867-5p, hsa-miR-455-3p, hsa-miR-580-3p, hsa-miR-3975, hsa-miR-4330, hsa-miR-30c-2-3p, hsa-miR-548ap-3p,
hsa-miR-363-3p, hsa-miR-6769a-3p, hsa-miR-7113-3p, hsa-miR-1972, hsa-miR-3689c, hsa-miR-302d-3p, hsa-miR-4434, hsa-miR-664b-3p, hsa-miR-2277-5p, hsa-miR-3688-3p, hsa-miR-623, hsa-miR-769-5p, hsa-miR-579-3p, hsa-miR-5692a, hsa-miR-375-3p, hsa-miR-7113-5p, hsa-miR-302b-3p, hsa-miR-374b-3p, hsa-miR-6748-3p, hsa-miR-8073, hsa-miR-6833-3p, hsa-miR-548aa, hsa-miR-3650, hsa-miR-127-5p, hsa-miR-520e-3p,
hsa-miR-1228-3p, hsa-miR-6828-5p, hsa-miR-548ac, hsa-miR-18a-3p, hsa-miR-6760-5p, hsa-miR-548bb-3p, hsa-miR-374a-3p, hsa-miR-4516, hsa-miR-4772-3p, hsa-miR-4433b-5p, hsa-miR-320d, hsa-miR-4778-5p, hsa-miR-330-3p, hsa-miR-6892-3p, hsa-miR-4308, hsa-miR-6868-5p, hsa-miR-3158-3p, hsa-miR-25-3p, hsa-miR-298, hsa-miR-6878-5p, hsa-miR-1296-5p, hsa-miR-106b-5p, hsa-miR-374b-5p, hsa-miR-6778-3p, hsa-miR-3680-3p,
hsa-miR-10a-3p
